# ZNF180 (zinc finger protein 180)

Organism: Homo sapiens
Source: DoRothEA, low-confidence levels D and E
Confidence scale: A (highest, curated) to E (lowest, predicted from motifs or co-expression)

Confidence E, positive mode of regulation (311):
NIF3L1, WDR20, PIGB, CEP20, NOL11, ZNF350, HDHD2, ZNF443, OBI1, DHFR2, BCDIN3D, FANCF, ZNF182, GIN1, ZNF582, CFAP418, CCDC77, SCYL3, FBXL3, ZNF624, TAF5, C9orf85, ZNF416, ZNF28, ZNF776,
ZNF623, RFC5, ZNF16, WDR35, RPRD2, ZSCAN12, ESCO1, NME6, MED7, ZNF501, METTL25, TCAIM, MKKS, COA5, ZNF264, MBLAC2, FANCL, PRPSAP2, CSTF1, PALB2, CRNKL1, SLC25A40, ANAPC5, ZBTB6, ZNF606,
TRAPPC13, ZBTB24, BROX, INTS14, METTL4, RBM45, ZNF480, ELMOD2, TIA1, CCDC121, NRDE2, ZNF260, UTP14C, TDP2, EPC1, ZNF17, ALG10B, POLR3F, VPS50, ZNF225, ZIK1, SLC30A6, ASTE1, SLC35B3, MRPL35,
COMMD2, IFT70B, CMTR2, ZNF33A, GTF3C3, RBL1, KAT14, TCEAL8, CDKN2AIP, ETAA1, ZNF14, ZNF41, ZBED8L, DCPH1, TFB2M, FIGNL1, ZNF561, AASDH, ZNF616, METTL18, SCRN3, ZSWIM3, PARG, ZZZ3, SLC25A24,
ZNF43, PGGT1B, CBR4, IMMP1L, STAM2, PEX2, PIGC, ALKBH8, CASP6, ZNF589, TRIM13, ZNF830, POC5, ZNF627, PPCS, ITFG2, PDIK1L, KCTD18, TFCP2, THAP1, TRUB1, PGBD4, SAXO6, KLHL9, MTRES1,
ZNF184, WDR89, ZNF658, ALKBH4, ADNP, NSUN3, KANSL2, ZBTB14, TMEM18, FASTKD3, ZFP37, CWC22, COX11, STXBP3, BICRAL, C2CD5, ZNF430, AP5M1, TIMM21, EXO5, ZNF85, SETD4, NFYC, ZNF823, ALKBH3,
TTC5, ZNF212, PRIMPOL, ZNF790, MTRF1, COG2, MRFAP1L1, KLHL12, FAIM, ZNF813, ZNF2, CEP76, ZNF181, RMI1, DCK, ATG4C, ERCC8, ZNF329, ZNF213, ZNF557, ZNF45, TOGARAM1, GABPA, CDC40, ZKSCAN4,
FUNDC1, KMT5B, SETDB2, SEC22A, CUL5, ZNF396, SRSF8, CAAP1, ZNF879, SLC35A5, CTCF, GTF2E1, THUMPD1, GTF2H1, SASS6, CYP20A1, RPP30, ZNF253, ASB7, RBM26, CNOT7, METTL14, TEFM, NAGPA, COIL,
FAM217B, AASDHPPT, COMMD3, HELQ, DBR1, ZNF174, ZBTB35, PEX11B, TRIQK, RAD17, C10orf88, MTO1, DCLRE1A, RNF170, RPP14, VPS33A, ZMYM1, SAYSD1, JKAMP, ZKSCAN5, ZC3HC1, ZNF268, PWWP2A, TADA1, PUS7L,
ZFP82, CNOT10, ARFIP1, ZNF510, ACBD5, FPGT, ASF1A, VPS4B, KBTBD7, TMEM69, ARV1, ABHD10, RPP38, MTERF1, ZNF527, MINDY3, TASOR, SMARCAD1, ZNF701, OSGEPL1, MSL2, ZNF845, ORC5, DIS3L, NSL1,
MICU2, MGME1, MAP10, APPBP2, MRM2, MRS2, SLC35A1, TRMT61B, ZNF322, SNX14, MTRFR, ZNF780A, SKP2, ZNF75A, ANKRD49, SPAST, ZNF420, GLE1, ACVR2A, ZNF33B, ZNF613, GOPC, VMA12, OARD1, OCIAD1,
RMND1, PLRG1, THAP9, ZNF175, BBS10, GTPBP8, HYLS1, YAE1, ATF7IP, GTPBP10, ZNF502, RBAK, INIP, NUP42, EDRF1, CENPQ, RCHY1, ZNF626, AGGF1, IFT70A, IFT80, ZNF569, ZNF200, ZNF619, ZNF786,
ING3, ZNF763, DPH5, ZNF112, MRPL1, ZNF816, PGBD2, ZFP30, RBM22, ZNF799, SMARCE1
